Organism: Drosophila melanogaster
Source: FlyEnrichr library GO Biological Process GeneRIF
Set type: genes linked to the term through PubMed papers that mention both

Genes (9):
- Debcl (Death executioner Bcl-2)
- Ets21C (Ets at 21C)
- spen (split ends)
- zen (zerknullt)
- Nf-YB (Nuclear factor Y-box B)
- egr (eiger)
- cv-2 (crossveinless 2)
- aop (anterior open)
- mol (moladietz)

Gene set: positive regulation of MAPK cascade (GO:0043410)
